microRNA set: negative regulation of smoothened signaling pathway (GO:0045879)
Species: Mus musculus
Database: miEAA, GO Annotations indirect mature

microRNAs (54):
mmu-miR-338-3p, mmu-miR-133a-3p, mmu-miR-139-5p, mmu-miR-181c-5p, mmu-miR-26a-5p, mmu-miR-129-5p, mmu-miR-211-5p, mmu-miR-466f-3p, mmu-miR-301b-3p, mmu-miR-335-5p, mmu-miR-3082-3p, mmu-miR-5101, mmu-miR-2861, mmu-miR-34c-5p, mmu-miR-181a-5p, mmu-miR-204-5p, mmu-miR-467f, mmu-miR-3963, mmu-miR-34a-5p, mmu-miR-425-5p, mmu-miR-9-5p, mmu-miR-7b-5p, mmu-miR-340-5p, mmu-miR-27a-3p, mmu-miR-206-3p,
mmu-miR-669f-3p, mmu-miR-687, mmu-miR-23a-3p, mmu-miR-467g, mmu-miR-3065-5p, mmu-miR-362-3p, mmu-miR-5113, mmu-miR-24-3p, mmu-miR-190a-5p, mmu-miR-17-5p, mmu-miR-19b-3p, mmu-miR-466o-3p, mmu-miR-329-3p, mmu-miR-1192, mmu-miR-466i-3p, mmu-miR-5135, mmu-miR-495-3p, mmu-let-7b-5p, mmu-miR-181d-5p, mmu-miR-758-3p, mmu-miR-455-3p, mmu-miR-466m-3p, mmu-miR-377-3p, mmu-miR-362-5p, mmu-miR-181b-5p,
mmu-miR-1912-3p, mmu-miR-124-3p, mmu-miR-297a-5p, mmu-miR-1264-3p
